Organism: Gallus gallus
Source: Gene Ontology annotations
Aspect: biological process
Evidence codes: IEA electronic annotation

Genes annotated directly (3):
- DDX11 (DEAD/H-box helicase 11): involved in, IEA
- FEN1 (flap structure-specific endonuclease 1): involved in, IEA
- RAD21 (RAD21 cohesin complex component): involved in, IEA

Further genes annotated to more specific terms (4):
BUB1, NSMCE2, SLF1, SMC5

GO term: positive regulation of sister chromatid cohesion
Any process that activates or increases the frequency, rate or extent of sister chromatid cohesion.
Identifier: GO:0045876
Synonyms: up regulation of sister chromatid cohesion; up-regulation of sister chromatid cohesion; upregulation of sister chromatid cohesion
Parent terms: is a regulation of sister chromatid cohesion; is a positive regulation of cell cycle process; is a positive regulation of chromosome organization
Regulates: positively regulates sister chromatid cohesion
Child terms with annotated genes: positive regulation of maintenance of sister chromatid cohesion (4)
